RPL12 (Homo sapiens): relations recorded in curated interaction databases

RPL12 interacts with AAR2 (BioGRID) [PMID 28515276]; ACE2 (BioGRID) [PMID 36057605]; ACO2 (BioGRID) [PMID 27684187]; ACP1 (BioGRID) [PMID 22939629]; ACTC1 (BioGRID) [PMID 30890647]; ADARB1 (BioGRID) [PMID 33961781]; AGO1 (IntAct) [PMID 17932509]; AGO2 (IntAct) [PMID 17932509]; AGO4 (IntAct) [PMID 19167051]; AGR2 (BioGRID) [PMID 30575818]; AKAP1 (IntAct/BioGRID) [PMID 26496610]; ANLN (BioGRID) [PMID 31586073]; API5 (BioGRID) [PMID 27684187]; APP (BioGRID) [PMID 21832049]; ARAF (BioGRID) [PMID 29777862]; ARIH2 (BioGRID) [PMID 31253590]; ARPC1B (BioGRID) [PMID 36380368]; ARRB2 (IntAct/BioGRID) [PMID 17620599]; ASXL2 (BioGRID) [PMID 36180891]; ATF1 (BioGRID) [PMID 25192599]; ATG13 (BioGRID) [PMID 35271311]; AURKA (BioGRID) [PMID 23443559]; AURKB (BioGRID) [PMID 31586073]; BAG1 (BioGRID) [PMID 34428256]; BAG5 (BioGRID) [PMID 32850835].
RPL12 interacts with BAP1 (BioGRID) [PMID 35446349]; BCL2L1 (BioGRID) [PMID 27684187]; BIRC3 (BioGRID) [PMID 30948266]; BMI1 (IntAct) [PMID 34316702]; BMP4 (BioGRID) [PMID 27684187]; BRCA1 (BioGRID) [PMID 26831064]; BRD4 (BioGRID) [PMID 31239290]; BTF3 (BioGRID) [PMID 33644029]; C1D (IntAct/BioGRID) [PMID 30021884]; C1QBP (IntAct) [PMID 26184334]; CAND1 (IntAct/BioGRID) [PMID 21145461]; CANX (IntAct) [PMID 22314232]; CAPZB (BioGRID) [PMID 35271311]; CBX1 (IntAct/BioGRID/HPRD) [PMID 16169070]; CCNF (BioGRID) [PMID 36114006]; CD81 (BioGRID) [PMID 23463506]; CDC34 (BioGRID) [PMID 29564676]; CDC42 (IntAct/BioGRID) [PMID 31980649]; CDC5L (BioGRID) [PMID 11101529, 22939629]; CDK2 (BioGRID) [PMID 21319273]; CDK7 (BioGRID) [PMID 36042349]; CEP135 (IntAct) [PMID 35709258]; CEP250 (BioGRID) [PMID 23443559]; CEP63 (IntAct) [PMID 35709258]; CFTR (IntAct) [PMID 29924966, 36012204].
RPL12 interacts with CHD3 (BioGRID) [PMID 28977666]; CHD4 (BioGRID) [PMID 28977666]; CHMP4B (BioGRID) [PMID 31586073]; CIT (BioGRID) [PMID 31586073]; CMTR1 (BioGRID) [PMID 30320910]; CNBP (IntAct/BioGRID) [PMID 28514442, 33961781]; CNOT2 (IntAct/BioGRID) [PMID 26496610]; COPE (BioGRID) [PMID 27684187]; COPS5 (IntAct/BioGRID) [PMID 21145461]; COX15 (IntAct/BioGRID) [PMID 29128334]; CRB1 (IntAct) [PMID 26184334]; CSNK2A2 (BioGRID) [PMID 35271311]; CTBP1 (IntAct) [PMID 31041561]; CTCF (BioGRID) [PMID 35271311]; CTNNB1 (BioGRID) [PMID 27684187]; CTR9 (BioGRID) [PMID 22939629]; CUL1 (IntAct/BioGRID) [PMID 21145461]; CUL2 (IntAct/BioGRID) [PMID 21145461]; CUL3 (IntAct/BioGRID) [PMID 21145461, 35563538]; CUL4B (IntAct/BioGRID) [PMID 21145461]; CUL5 (IntAct/BioGRID) [PMID 21145461]; CUL7 (BioGRID) [PMID 24711643]; CYLD (BioGRID) [PMID 27591049]; DCPS (BioGRID) [PMID 29478914]; DDRGK1 (BioGRID) [PMID 32807901].
RPL12 interacts with DDX39B (BioGRID) [PMID 27684187]; DDX6 (IntAct) [PMID 26184334]; DHX15 (BioGRID) [PMID 26344197]; DICER1 (BioGRID) [PMID 35831314]; DLD (IntAct/BioGRID) [PMID 29128334]; DNAJC1 (BioGRID) [PMID 33957083]; DNAJC2 (BioGRID) [PMID 33957083, 35271311]; DNM1L (IntAct/BioGRID) [PMID 29128334]; DOT1L (BioGRID) [PMID 35850772]; DRG1 (BioGRID) [PMID 35271311]; DTX3 (BioGRID) [PMID 33403043]; DUX4 (IntAct/BioGRID) [PMID 26816005]; ECT2 (BioGRID) [PMID 31586073]; EED (BioGRID) [PMID 24457600]; EEF1A1 (BioGRID) [PMID 22939629, 26344197]; EEF1A2 (BioGRID) [PMID 26344197]; EEF2 (BioGRID) [PMID 22939629]; EFTUD2 (BioGRID) [PMID 28515276]; EIF3E (IntAct/BioGRID) [PMID 26496610]; EIF6 (BioGRID) [PMID 35831314]; EMC9 (BioGRID) [PMID 35271311]; ENO1 (IntAct) [PMID 26184334]; ESR1 (IntAct/BioGRID) [PMID 21182205]; ESR2 (IntAct) [PMID 25604459]; EWSR1 (BioGRID) [PMID 24999758].
RPL12 interacts with EZH2 (BioGRID) [PMID 36517590]; FANCD2 (BioGRID) [PMID 31180492]; FAU (BioGRID) [PMID 26344197]; FBP1 (BioGRID) [PMID 32041737]; FBXO25 (BioGRID) [PMID 20473970]; FBXW7 (BioGRID) [PMID 33658012]; FHIP2B (IntAct) [PMID 34882091]; FN1 (IntAct/BioGRID) [PMID 19738201]; FOLR1 (BioGRID) [PMID 34185411]; FUS (BioGRID) [PMID 25192599]; FZR1 (BioGRID) [PMID 33306668]; G3BP1 (BioGRID) [PMID 35271311]; G3BP2 (BioGRID) [PMID 35271311]; GABARAP (IntAct) [PMID 20562859]; GABARAPL1 (IntAct) [PMID 20562859]; GABARAPL2 (IntAct) [PMID 20562859]; GPC1 (BioGRID) [PMID 27576135]; GRB2 (IntAct) [PMID 12577067]; GRB7 (IntAct/BioGRID) [PMID 31980649]; GRSF1 (BioGRID) [PMID 32877691]; GRWD1 (BioGRID) [PMID 29991511]; H1-1 (BioGRID) [PMID 33961781]; H1-4 (BioGRID) [PMID 33961781]; H4C1 (BioGRID) [PMID 30804502]; H4C11 (BioGRID) [PMID 30804502].
RPL12 interacts with H4C12 (BioGRID) [PMID 30804502]; H4C13 (BioGRID) [PMID 30804502]; H4C14 (BioGRID) [PMID 30804502]; H4C15 (BioGRID) [PMID 30804502]; H4C16 (BioGRID) [PMID 30804502]; H4C2 (BioGRID) [PMID 30804502]; H4C3 (BioGRID) [PMID 30804502]; H4C4 (BioGRID) [PMID 30804502]; H4C5 (BioGRID) [PMID 30804502]; H4C6 (BioGRID) [PMID 30804502]; H4C8 (BioGRID) [PMID 30804502]; H4C9 (BioGRID) [PMID 30804502]; HDAC6 (BioGRID) [PMID 35676659]; HEXIM1 (BioGRID) [PMID 29845934]; HEY1 (BioGRID) [PMID 27129302]; HMGB1 (IntAct/BioGRID) [PMID 29721183]; HNF4A (BIND) [PMID 14988562]; HNRNPA1 (IntAct) [PMID 26184334]; HNRNPA2B1 (IntAct) [PMID 26184334]; HNRNPM (BioGRID) [PMID 22939629]; HNRNPU (BioGRID) [PMID 22939629]; HOOK2 (IntAct) [PMID 34882091]; HSF1 (BioGRID) [PMID 36339263]; HSPA1A (BioGRID) [PMID 32687490]; HSPA1B (BioGRID) [PMID 32687490].
RPL12 interacts with HSPA5 (BioGRID) [PMID 36042349]; HSPA7 (BioGRID) [PMID 32687490]; HSPA8 (BioGRID) [PMID 27684187, 32687490]; HTRA4 (IntAct/BioGRID) [PMID 31470122]; HUWE1 (BioGRID) [PMID 25147182]; ICAM1 (BioGRID) [PMID 23463506]; IGSF8 (BioGRID) [PMID 23463506]; IKZF1 (BioGRID) [PMID 35583604]; IKZF3 (BioGRID) [PMID 35583604]; ILF3 (BioGRID) [PMID 22939629]; INO80B (BioGRID) [PMID 28561026]; INS (BioGRID) [PMID 32457219]; INSIG1 (BioGRID) [PMID 32322062]; IPO11 (BioGRID) [PMID 11809816]; ITFG1 (BioGRID) [PMID 25437307]; ITGA4 (BioGRID) [PMID 22623428]; JUN (IntAct) [PMID 25609649]; JUP (BioGRID) [PMID 27684187]; KAT6A (BioGRID) [PMID 36180891]; KIF14 (BioGRID) [PMID 31586073]; KIF20A (BioGRID) [PMID 31586073]; KIF23 (BioGRID) [PMID 31586073]; KIN (BioGRID) [PMID 24140279]; KPNA5 (IntAct) [PMID 25158218]; KRAS (BioGRID) [PMID 27684187].
RPL12 interacts with KRT17 (BioGRID) [PMID 29859926]; LARP7 (BioGRID) [PMID 29845934]; LARS1 (BioGRID) [PMID 27684187]; LGALS3 (BioGRID) [PMID 24755837]; LIN28A (IntAct) [PMID 34816099]; LLPH (BioGRID) [PMID 33961781]; LRRC59 (BioGRID) [PMID 32788342]; LRRK2 (IntAct) [PMID 24725412, 31046837]; LSM12 (IntAct) [PMID 26184334]; MAGEB10 (BioGRID) [PMID 33961781]; MAGEB2 (BioGRID) [PMID 33961781]; MAP1LC3B (IntAct) [PMID 20562859]; MAPT (IntAct) [PMID 26269332, 35063084]; MCM2 (BioGRID) [PMID 25963833]; MECP2 (IntAct/BioGRID) [PMID 28514442]; MED12 (BioGRID) [PMID 27684187]; MEN1 (BioGRID) [PMID 35850772]; MEPCE (BioGRID) [PMID 29845934]; METAP2 (BioGRID) [PMID 35271311]; METTL14 (IntAct/BioGRID) [PMID 29507755]; MEX3C (IntAct) [PMID 22863774]; MICALL2 (BioGRID) [PMID 36307841]; MLLT1 (BioGRID) [PMID 25921070]; MOV10 (BioGRID) [PMID 35831314]; MRPL1 (BioGRID) [PMID 26344197].
RPL12 interacts with MRPL12 (BioGRID) [PMID 22939629]; MRPL22 (BioGRID) [PMID 26344197]; MSX2 (BioGRID) [PMID 35356984]; MYC (BioGRID) [PMID 29467282, 35013218, 36424410]; MYCN (BioGRID) [PMID 35013218]; NAA40 (BioGRID) [PMID 33916271]; NAALAD2 (HPRD) [PMID 11809816]; NAP1L1 (BioGRID) [PMID 22939629]; NCAPH (BioGRID) [PMID 35271311]; NCBP1 (IntAct) [PMID 32960270]; NCK1 (IntAct/BioGRID) [PMID 31980649]; NCL (BioGRID) [PMID 27049334]; NEDD8 (IntAct) [PMID 18274552]; NEK4 (IntAct/BioGRID) [PMID 25798074]; NFX1 (BioGRID) [PMID 31059266]; NOM1 (IntAct) [PMID 21576267]; NOP56 (IntAct/BioGRID) [PMID 12777385, 26496610]; NPM3 (BioGRID) [PMID 33961781]; NR2C2 (BioGRID) [PMID 30463901]; NUDCD2 (BioGRID) [PMID 32665550]; OBSL1 (BioGRID) [PMID 24711643]; OGT (BioGRID) [PMID 32994395]; OPTN (BioGRID) [PMID 33545068]; OR10G4 (IntAct/BioGRID) [PMID 32296183]; PA2G4 (IntAct/BioGRID) [PMID 15064750].
RPL12 interacts with PAFAH1B1 (BioGRID) [PMID 37689310]; PAGE4 (BioGRID) [PMID 32698014]; PAK4 (IntAct) [PMID 29100370]; PAN2 (BioGRID) [PMID 23398456]; PAXIP1 (BioGRID) [PMID 22990118]; PCBP1 (BioGRID) [PMID 27684187]; PDHA1 (IntAct/BioGRID) [PMID 29128334]; PDZD8 (BioGRID) [PMID 35271311]; PHB1 (BioGRID) [PMID 27025967]; PIH1D1 (BioGRID) [PMID 28515276]; PINK1 (BioGRID) [PMID 31300519]; PLEKHA4 (BioGRID) [PMID 31091453]; POC5 (IntAct) [PMID 35709258]; PPIE (BioGRID) [PMID 27684187]; PPP1CA (BioGRID) [PMID 29669786]; PPP1CC (BioGRID) [PMID 30344098]; PPP2R2B (IntAct) [PMID 19156129]; PPT1 (BioGRID) [PMID 26217791]; PRC1 (BioGRID) [PMID 31586073]; PRDX2 (IntAct/BioGRID) [PMID 30021884]; PRKAB2 (IntAct) [PMID 24625528]; PRKN (BioGRID) [PMID 24244333, 32929329, 35256949, 35509820, 35987950]; PRKRA (BioGRID) [PMID 33961781]; PRPF8 (BioGRID) [PMID 28515276]; PTEN (BioGRID) [PMID 26561776, 31685992, 32249768].
RPL12 interacts with PTPN6 (IntAct/BioGRID) [PMID 31980649]; PUM3 (IntAct/BioGRID) [PMID 28514442, 33961781]; RAB4A (BioGRID) [PMID 37232246]; RAB5A (IntAct/BioGRID) [PMID 31980649]; RACK1 (BioGRID) [PMID 26344197, 35271311]; RANBP9 (BioGRID) [PMID 34383978]; RBM39 (BioGRID) [PMID 28302793]; RBM42 (BioGRID) [PMID 35271311]; RBM8A (BioGRID) [PMID 35271311]; RBX1 (BioGRID) [PMID 30349055]; RC3H1 (BioGRID) [PMID 26170170, 30209976]; RC3H2 (BioGRID) [PMID 30209976]; RCHY1 (BioGRID) [PMID 34091597]; RECQL4 (BioGRID) [PMID 29229926]; REST (BioGRID) [PMID 27976729]; RICTOR (BioGRID) [PMID 35973513]; RIN3 (BioGRID) [PMID 32552912]; RIOK1 (BioGRID) [PMID 21081503]; RNF113A (BioGRID) [PMID 35819319]; RNF123 (BioGRID) [PMID 29676528]; RPL10 (IntAct/BioGRID) [PMID 22939629, 26344197, 26496610]; RPL10A (BioGRID) [PMID 22939629, 26344197, 35831314]; RPL10L (BioGRID) [PMID 22939629, 26344197]; RPL11 (BioGRID) [PMID 22939629, 26344197, 35831314]; RPL13 (BioGRID) [PMID 22939629, 26344197, 33961781, 35831314].
RPL12 interacts with RPL13A (BioGRID) [PMID 26344197]; RPL14 (BioGRID) [PMID 22939629, 26344197, 33961781]; RPL15 (BioGRID) [PMID 22939629, 26344197]; RPL17 (BioGRID) [PMID 22939629, 26344197, 35831314]; RPL18 (BioGRID) [PMID 22939629, 26344197]; RPL18A (BioGRID) [PMID 22939629, 26344197]; RPL19 (BioGRID) [PMID 22939629, 26344197]; RPL21 (BioGRID) [PMID 22939629, 26344197]; RPL22 (IntAct/BioGRID) [PMID 22939629, 26184334, 26344197, 35831314]; RPL23 (BioGRID) [PMID 22939629, 26344197, 35831314]; RPL23A (BioGRID) [PMID 22939629, 26344197, 35831314]; RPL24 (BioGRID) [PMID 22939629, 26344197, 35831314]; RPL26L1 (BioGRID) [PMID 26344197]; RPL27 (BioGRID) [PMID 22939629, 26344197, 35831314]; RPL27A (BioGRID) [PMID 22939629, 26344197]; RPL29 (BioGRID) [PMID 22939629, 35831314]; RPL3 (BioGRID) [PMID 22939629, 26344197]; RPL30 (IntAct/BioGRID) [PMID 22939629, 26344197, 28514442, 33961781, 35831314]; RPL31 (BioGRID) [PMID 22939629, 26344197, 35831314]; RPL32 (BioGRID) [PMID 22939629]; RPL34 (BioGRID) [PMID 26344197]; RPL35 (BioGRID) [PMID 26344197]; RPL35A (BioGRID) [PMID 26344197]; RPL36 (BioGRID) [PMID 26344197, 33961781]; RPL37 (BioGRID) [PMID 35831314].
RPL12 interacts with RPL37A (BioGRID) [PMID 22939629, 26344197]; RPL38 (BioGRID) [PMID 26344197, 35831314]; RPL4 (BioGRID) [PMID 22939629, 26344197, 33961781, 35831314]; RPL5 (BioGRID) [PMID 22939629, 26344197, 35271311, 35831314]; RPL6 (BioGRID) [PMID 22939629, 26344197, 35831314]; RPL7 (BioGRID) [PMID 22939629, 26344197]; RPL7A (BioGRID) [PMID 22939629, 26344197, 35831314]; RPL8 (BioGRID) [PMID 22939629, 26344197]; RPL9 (BioGRID) [PMID 22939629, 26344197, 35831314]; RPL9P7 (BioGRID) [PMID 22939629, 26344197, 35831314]; RPL9P8 (BioGRID) [PMID 22939629, 26344197, 35831314]; RPLP0 (BioGRID) [PMID 26344197, 33961781, 35831314]; RPLP0P6 (BioGRID) [PMID 22939629]; RPLP1 (BioGRID) [PMID 22939629, 26344197]; RPLP2 (BioGRID) [PMID 26344197, 35831314]; RPS10 (BioGRID) [PMID 26344197]; RPS11 (BioGRID) [PMID 22939629, 26344197]; RPS12 (BioGRID) [PMID 22939629, 26344197]; RPS13 (IntAct/BioGRID) [PMID 22939629, 26184334, 26344197]; RPS14 (IntAct/BioGRID) [PMID 26184334, 26344197]; RPS15A (BioGRID) [PMID 22939629, 26344197]; RPS16 (BioGRID) [PMID 22939629, 26344197]; RPS17 (BioGRID) [PMID 22939629]; RPS18 (IntAct/BioGRID) [PMID 26184334, 26344197]; RPS19 (BioGRID) [PMID 22939629, 26344197].
RPL12 interacts with RPS2 (BioGRID) [PMID 22939629, 26344197]; RPS20 (BioGRID) [PMID 22939629, 26344197]; RPS21 (BioGRID) [PMID 22939629]; RPS23 (BioGRID) [PMID 22939629, 26344197]; RPS24 (BioGRID) [PMID 22939629]; RPS25 (BioGRID) [PMID 22939629, 26344197]; RPS26 (BioGRID) [PMID 22939629, 26344197]; RPS27 (BioGRID) [PMID 26344197]; RPS27L (BioGRID) [PMID 22939629]; RPS28 (BioGRID) [PMID 22939629]; RPS3 (BioGRID) [PMID 22939629, 26344197]; RPS3A (BioGRID) [PMID 22939629, 26344197]; RPS4X (BioGRID) [PMID 22939629, 26344197]; RPS5 (BioGRID) [PMID 22939629, 26344197]; RPS6 (IntAct/BioGRID) [PMID 22939629, 26344197, 29568061]; RPS6KB2 (BioGRID) [PMID 30320934]; RPS7 (BioGRID) [PMID 26344197]; RPS8 (BioGRID) [PMID 22939629, 26344197]; RPS9 (BioGRID) [PMID 22939629, 26344197]; RPSA (BioGRID) [PMID 22939629, 26344197]; RRP1B (IntAct) [PMID 20926688]; RUFY1 (BioGRID) [PMID 36282215]; S100A10 (BioGRID) [PMID 22939629]; S100A9 (IntAct) [PMID 28152021]; SBDS (BioGRID) [PMID 19602484].
RPL12 interacts with SDHA (IntAct/BioGRID) [PMID 29128334]; SEC61B (BioGRID) [PMID 35271311]; SIRT6 (BioGRID) [PMID 34244565]; SKI (BioGRID) [PMID 25670202]; SNAI1 (BioGRID) [PMID 29331416]; SNRNP70 (BioGRID) [PMID 29802200]; SNU13 (BioGRID) [PMID 26344197]; SNW1 (IntAct) [PMID 20467437]; SOX2 (BioGRID) [PMID 21280222]; SPDL1 (BioGRID) [PMID 30258100]; SPRTN (BioGRID) [PMID 33567341]; SQSTM1 (BioGRID) [PMID 33545068]; SRP19 (BioGRID) [PMID 35271311]; SRP68 (BioGRID) [PMID 35271311]; SRP72 (BioGRID) [PMID 35271311]; SRSF1 (IntAct) [PMID 26184334]; SRSF6 (BioGRID) [PMID 33961781]; STAU1 (BioGRID) [PMID 36232890]; STIP1 (BioGRID) [PMID 33239621]; STK24 (BioGRID) [PMID 22939629]; STK25 (BioGRID) [PMID 26344197]; STK26 (BioGRID) [PMID 26344197]; TARDBP (BioGRID) [PMID 20020773]; TFCP2 (BioGRID) [PMID 31501420]; TGFB1 (BioGRID) [PMID 27684187].
RPL12 interacts with TIPARP (BioGRID) [PMID 35439318]; TMPO (BioGRID) [PMID 28902428]; TNF (BioGRID) [PMID 27545878]; TNFAIP8L1 (BioGRID) [PMID 35152003]; TNIP2 (BioGRID) [PMID 27609421]; TP53 (BioGRID) [PMID 23443559, 31152661]; TP63 (IntAct/BioGRID) [PMID 20085233]; TPT1 (IntAct) [PMID 27607350]; TRIM25 (BioGRID) [PMID 29117863]; TRIM31 (BioGRID) [PMID 34650049]; TRIM37 (BioGRID) [PMID 33194618]; TRIM67 (BioGRID) [PMID 36215168]; TTN (IntAct/BioGRID) [PMID 23414517]; TUBA4A (IntAct) [PMID 16169070]; TUFM (BioGRID) [PMID 22939629]; UBC (BioGRID) [PMID 23314748]; UBE2A (BioGRID) [PMID 28031328]; UBE2L6 (BioGRID) [PMID 27684187]; UBE2O (IntAct) [PMID 19549727]; UBL4A (BioGRID) [PMID 23246001]; UFL1 (BioGRID) [PMID 32807901]; USP14 (BioGRID) [PMID 30425250]; VCAM1 (IntAct/BioGRID) [PMID 19738201, 22623428]; VCP (BioGRID) [PMID 35562734]; VDAC1 (IntAct/BioGRID) [PMID 29128334].
RPL12 interacts with VHL (BioGRID) [PMID 21942715]; VIM (IntAct/BioGRID) [PMID 26496610]; VIRMA (BioGRID) [PMID 29507755]; VRK1 (BioGRID) [PMID 28927264]; VRK3 (BioGRID) [PMID 28927264]; WDR5 (BioGRID) [PMID 33022573]; WWP2 (BioGRID) [PMID 31048545]; YAP1 (BioGRID) [PMID 27684187, 31501420]; YWHAE (IntAct) [PMID 26184334]; YWHAG (IntAct) [PMID 26184334]; ZBTB18 (IntAct) [PMID 35800763]; ZC3H18 (IntAct/BioGRID) [PMID 29298432]; ZC3HAV1 (IntAct/BioGRID) [PMID 28514442, 33961781]; ZNF16 (IntAct) [PMID 21874239]; ZNF668 (BioGRID) [PMID 33961781]; ZRANB1 (BioGRID) [PMID 35944360].
RPL12 is in a complex with ACTA2 (CORUM) [PMID 12777385]; ACTG2 (CORUM) [PMID 12777385]; BRIX1 (CORUM) [PMID 12777385]; DDX21 (CORUM) [PMID 12777385]; DHX9 (CORUM) [PMID 12777385]; DICER1 (CORUM) [PMID 17507929]; EBNA1BP2 (CORUM) [PMID 12777385]; EEF1A1 (CORUM) [PMID 12777385]; EEF2 (CORUM) [PMID 12777385]; EIF6 (CORUM) [PMID 17507929]; FAU (CORUM) [PMID 14681386]; FBL (CORUM) [PMID 12777385]; GNL3 (CORUM) [PMID 12777385]; H1-10 (CORUM) [PMID 12777385]; H1-3 (CORUM) [PMID 12777385]; H2BC14 (CORUM) [PMID 12777385]; HNRNPA1 (CORUM) [PMID 12777385]; HNRNPM (CORUM) [PMID 12777385]; HNRNPU (CORUM) [PMID 12777385]; IGF2BP1 (CORUM) [PMID 12777385]; ILF2 (CORUM) [PMID 12777385]; ILF3 (CORUM) [PMID 12777385]; LUC7L2 (CORUM) [PMID 12777385]; LYAR (CORUM) [PMID 12777385]; MOV10 (CORUM) [PMID 17507929].
RPL12 is in a complex with MYBBP1A (CORUM) [PMID 12777385]; NAP1L1 (CORUM) [PMID 12777385]; NCL (CORUM) [PMID 12777385]; NOLC1 (CORUM) [PMID 12777385]; NOP56 (CORUM) [PMID 12777385]; NOP58 (CORUM) [PMID 12777385]; NPM1 (CORUM) [PMID 12777385]; PWP1 (CORUM) [PMID 12777385]; RBM28 (CORUM) [PMID 12777385]; RNA28S5 (IntAct) [PMID 14681455, 25901680, 26684695, 30075139, 34081545, 36517592]; RNA5-8S5 (IntAct) [PMID 14681455, 25901680, 26684695, 30075139, 34081545, 36517592]; RNA5S17 (IntAct) [PMID 14681455, 25901680, 26684695, 30075139, 34081545, 36517592]; RPL10 (IntAct/CORUM) [PMID 12777385, 14681386, 14681455, 25901680, 26684695, 30075139 and 2 more]; RPL10A (IntAct/CORUM) [PMID 12777385, 14681386, 14681455, 17507929, 25901680, 26684695 and 3 more]; RPL10L (IntAct) [PMID 14681455, 25901680, 30075139]; RPL11 (IntAct/CORUM) [PMID 12777385, 14681386, 14681455, 17507929, 25901680, 26684695 and 3 more]; RPL13 (IntAct/CORUM) [PMID 12777385, 14681386, 14681455, 17507929, 25901680, 26684695 and 3 more]; RPL13A (IntAct/CORUM) [PMID 12777385, 14681386, 14681455, 25901680, 26684695, 30075139 and 2 more]; RPL14 (IntAct/CORUM) [PMID 12777385, 14681386, 14681455, 17507929, 25901680, 26684695 and 3 more]; RPL15 (IntAct/CORUM) [PMID 12777385, 14681386, 14681455, 17507929, 25901680, 26684695 and 3 more]; RPL17 (IntAct/CORUM) [PMID 12777385, 14681386, 14681455, 25901680, 26684695, 30075139 and 2 more]; RPL18 (IntAct/CORUM) [PMID 12777385, 14681386, 14681455, 25901680, 26684695, 30075139 and 2 more]; RPL18A (IntAct/CORUM) [PMID 12777385, 14681386, 14681455, 17507929, 25901680, 26684695 and 3 more]; RPL19 (IntAct/CORUM) [PMID 12777385, 14681386, 14681455, 17507929, 25901680, 26684695 and 3 more]; RPL21 (IntAct/CORUM) [PMID 12777385, 14681386, 14681455, 17507929, 25901680, 26684695 and 3 more].
RPL12 is in a complex with RPL22 (CORUM) [PMID 12777385, 14681386]; RPL23 (IntAct/CORUM) [PMID 12777385, 14681386, 14681455, 25901680, 26684695, 30075139 and 2 more]; RPL23A (IntAct/CORUM) [PMID 12777385, 14681386, 14681455, 25901680, 26684695, 30075139 and 2 more]; RPL24 (IntAct/CORUM) [PMID 12777385, 14681386, 14681455, 25901680, 26684695, 30075139 and 2 more]; RPL26 (CORUM) [PMID 12777385, 14681386]; RPL27 (IntAct/CORUM) [PMID 12777385, 14681386, 14681455, 17507929, 25901680, 26684695 and 3 more]; RPL27A (IntAct/CORUM) [PMID 12777385, 14681386, 14681455, 25901680, 26684695, 30075139 and 2 more]; RPL28 (IntAct/CORUM) [PMID 12777385, 14681386, 14681455, 17507929, 25901680, 26684695 and 3 more]; RPL29 (IntAct/CORUM) [PMID 12777385, 14681386, 14681455, 25901680, 26684695, 30075139 and 2 more]; RPL3 (IntAct/CORUM) [PMID 12777385, 14681386, 14681455, 25901680, 30075139]; RPL30 (IntAct/CORUM) [PMID 12777385, 14681386, 14681455, 17507929, 25901680, 26684695 and 3 more]; RPL31 (IntAct/CORUM) [PMID 12777385, 14681386, 14681455, 25901680, 26684695, 30075139 and 2 more]; RPL32 (IntAct/CORUM) [PMID 12777385, 14681386, 14681455, 17507929, 25901680, 26684695 and 3 more]; RPL34 (IntAct/CORUM) [PMID 14681386, 14681455, 17507929, 25901680, 26684695, 30075139 and 2 more]; RPL35 (IntAct/CORUM) [PMID 12777385, 14681386, 14681455, 25901680, 26684695, 30075139 and 2 more]; RPL35A (IntAct/CORUM) [PMID 12777385, 14681386, 14681455, 17507929, 25901680, 26684695 and 3 more]; RPL36 (IntAct/CORUM) [PMID 12777385, 14681386, 14681455, 17507929, 25901680, 26684695 and 3 more]; RPL36A (IntAct/CORUM) [PMID 12777385, 14681386, 14681455, 25901680, 26684695, 30075139 and 2 more]; RPL37 (IntAct/CORUM) [PMID 14681386, 14681455, 25901680, 26684695, 30075139, 34081545 and 1 more]; RPL37A (IntAct/CORUM) [PMID 12777385, 14681386, 14681455, 17507929, 25901680, 26684695 and 3 more]; RPL38 (IntAct/CORUM) [PMID 14681386, 14681455, 25901680, 26684695, 30075139, 34081545 and 1 more]; RPL39 (IntAct/CORUM) [PMID 12777385, 14681386, 14681455, 25901680, 26684695, 30075139 and 2 more]; RPL39L (IntAct) [PMID 14681455, 25901680, 30075139]; RPL3L (IntAct) [PMID 14681455, 25901680, 26684695, 30075139, 34081545, 36517592]; RPL4 (IntAct/CORUM) [PMID 12777385, 14681386, 14681455, 25901680, 26684695, 30075139 and 2 more].
RPL12 is in a complex with RPL41 (IntAct/CORUM) [PMID 14681386, 14681455, 25901680, 26684695, 30075139, 34081545 and 1 more]; RPL5 (IntAct/CORUM) [PMID 12777385, 14681386, 14681455, 25901680, 26684695, 30075139 and 2 more]; RPL6 (IntAct/CORUM) [PMID 12777385, 14681386, 14681455, 25901680, 26684695, 30075139 and 2 more]; RPL7 (IntAct/CORUM) [PMID 12777385, 14681386, 14681455, 17507929, 25901680, 26684695 and 3 more]; RPL7A (IntAct/CORUM) [PMID 12777385, 14681386, 14681455, 17507929, 25901680, 26684695 and 3 more]; RPL8 (IntAct/CORUM) [PMID 12777385, 14681386, 14681455, 25901680, 26684695, 30075139 and 2 more]; RPL9 (IntAct/CORUM) [PMID 12777385, 14681386, 14681455, 25901680, 26684695, 30075139 and 2 more]; RPL9P7 (IntAct/CORUM) [PMID 12777385, 14681386, 14681455, 25901680, 26684695, 30075139 and 2 more]; RPL9P8 (IntAct/CORUM) [PMID 12777385, 14681386, 14681455, 25901680, 26684695, 30075139 and 2 more]; RPLP0 (IntAct/CORUM) [PMID 12777385, 14681386, 14681455, 25901680, 26684695, 30075139 and 2 more]; RPLP1 (IntAct/CORUM) [PMID 12777385, 14681386, 14681455, 17507929, 25901680, 26684695 and 3 more]; RPLP2 (IntAct/CORUM) [PMID 12777385, 14681386, 14681455, 17507929, 25901680, 26684695 and 3 more]; RPS10 (CORUM) [PMID 14681386]; RPS11 (CORUM) [PMID 12777385, 14681386]; RPS12 (CORUM) [PMID 12777385, 14681386]; RPS13 (CORUM) [PMID 12777385, 14681386]; RPS14 (CORUM) [PMID 12777385, 14681386]; RPS15 (CORUM) [PMID 12777385, 14681386]; RPS15A (CORUM) [PMID 12777385, 14681386]; RPS16 (CORUM) [PMID 12777385, 14681386]; RPS17 (CORUM) [PMID 12777385, 14681386]; RPS18 (CORUM) [PMID 12777385, 14681386]; RPS19 (CORUM) [PMID 14681386]; RPS2 (CORUM) [PMID 12777385, 14681386]; RPS20 (CORUM) [PMID 14681386].
RPL12 is in a complex with RPS21 (CORUM) [PMID 14681386]; RPS23 (CORUM) [PMID 12777385, 14681386]; RPS24 (CORUM) [PMID 12777385, 14681386]; RPS25 (CORUM) [PMID 14681386]; RPS26 (CORUM) [PMID 14681386]; RPS27 (CORUM) [PMID 14681386]; RPS27A (CORUM) [PMID 14681386]; RPS28 (CORUM) [PMID 14681386]; RPS29 (CORUM) [PMID 12777385, 14681386]; RPS3 (CORUM) [PMID 14681386]; RPS3A (CORUM) [PMID 12777385, 14681386]; RPS4X (CORUM) [PMID 14681386]; RPS4Y1 (CORUM) [PMID 14681386]; RPS5 (CORUM) [PMID 14681386]; RPS6 (CORUM) [PMID 12777385, 14681386]; RPS7 (CORUM) [PMID 12777385, 14681386]; RPS8 (CORUM) [PMID 12777385, 14681386]; RPS9 (CORUM) [PMID 12777385, 14681386]; RPSA (CORUM) [PMID 14681386]; RSL1D1 (CORUM) [PMID 12777385]; RSL24D1 (CORUM) [PMID 17507929]; SCYL2 (CORUM) [PMID 12777385]; SLC25A5 (CORUM) [PMID 12777385]; SNU13 (CORUM) [PMID 12777385]; SRP14 (CORUM) [PMID 12777385].
RPL12 is in a complex with SRPK1 (CORUM) [PMID 12777385]; TCOF1 (CORUM) [PMID 12777385]; TOP1 (CORUM) [PMID 12777385]; TUBA1A (CORUM) [PMID 12777385]; TUBB1 (CORUM) [PMID 12777385]; TUFM (CORUM) [PMID 12777385]; U2AF1 (CORUM) [PMID 12777385]; U2AF2 (CORUM) [PMID 12777385]; UBA52 (IntAct/CORUM) [PMID 14681386, 14681455, 25901680, 26684695, 30075139, 34081545 and 1 more]; YBX1 (CORUM) [PMID 12777385].